ZNF791 (zinc finger protein 791)
Homo sapiens, ChEA3 tissue library, endocrine glands

Content: genes co-expressed with the factor in samples of this tissue

Co-expressed genes (300):
ZNF101, NUP155, WDPCP, FBXL20, PIAS2, ZSCAN25, ASB3, ZGRF1, TTC28, ZNF121, SCAI, ZNF570, ZNF841, ZNF264, LRRC57, ETF1P2, PPM1D, HERC2P8, ATP6V0A2, HYCC2, HERC2P5, ZNF615, ZNF100, RPL32P3, ZNF850,
STARD9, AFG2A, ZNF66, ZNF506, NPAT, SLC25A16, ZNF345, TUBGCP4, AGO3, CCDC125, ZC3HAV1, GABPB1, ZNF776, DGKE, C4orf36, DDIAS, WHAMM, CEP152, PEX13, RO60, SLC60A2, CBFA2T2, GPN2, KLRD1, XRCC2,
ZNF587, OPHN1, ADAM20, IRGQ, CYP3A43, CYSLTR1, IHO1, ZNF562, FCF1, PAGE5, MYLK3, DENND4A, HELB, GABPB2, NANOG, L2HGDH, MPV17L, REV3L, NIFKP4, DCLRE1C, ZNF586, CTDSPL2, MED9, ZNF394, RPL12P38,
RAB2B, SIAH1, KCNE4, ZNF844, UTP6, HNRNPA1P54, ZNF227, THAP5, RPP30, FRRS1, THOC5, ZNF708, ARHGAP5, ZNF557, ZNF611, MARK2P8, OR52E4, KCNJ14, MTCO3P19, MTND4P32, TTPAL, CXADR, SMG1, STRN3, FFAR2,
FOXP1, ZBTB11, BRWD1, CTD-2540L5.9, SENP5, DPPA4, CTB-152G17.5, ZNF566, ZFP82, RAD54L2, RIOK3, RCBTB2P1, KRTAP19-1, OR2W2P, ZNF44, RP11-346C16.1, SYT14, RP4-814D15.1, CTC-429C10.7, RP11-1070B7.3, ZNF28, MTND5P26, KRTAP19-5, RAB8B, MPLKIP,
AC002429.5, CYCSP4, MAGEA10, MAGEA2B, BAG4, KLHL11, RP11-157K17.5, ZNF714, GJA1P1, ZNF383, POLR2J2, COLEC12, EFCAB3, PARD6B, RP11-144H23.2, TLCD2, MTCYBP32, ZFPM2, GATD1, NBPF26, SAMTOR, HMGN2P17, RP11-613M10.8, MGA, NCR3LG1,
CTD-2006C1.10, STRIP2, ZNF441, RALGAPA1P1, MIR9-1HG, SNIP1, ZNF8-ERVK3-1, SLC19A2, TNFRSF9, HAUS2, MAGEA12, ZNF26, RP11-109N23.5, IPO5P1, RAB9BP1, AC073091.2, NCBP3, MAGEA2, METTL16, SLC7A5P2, RAB33B, ZNF317, SPAG9, FAM241A, PCLAF,
MTND1P4, ZNF14, MTATP6P19, OR52Q1P, SBNO1, ZNF461, Z97634.3, ZNF887P, FGF5, ZNF382, GNL3L, PEAK1, RPL6P5, DBF4, REL, RGS17, ZNF329, OR11N1P, RP11-30H9.1, RAD17P2, AC011242.5, ZNF442, AFMID, AMD1, MAGEC2,
BTBD9, SNX31, AC004980.7, GS1-184P14.2, HSP90AB2P, GPNMB, TNFAIP6, OR52E5, AC009784.4, RBL1, MKLN1, ORC4, KRT18P54, ZNF680P1, FRK, CHRNA5, MAGEA3, MTCO2P19, RPL23AP30, HAS2, KLHL33, RP11-393I2.2, TTYH1, AC002075.3, ZNF35,
GCNT1P2, RP11-18B3.2, BCDIN3D, RP11-757C15.4, MTRFR, RP11-160A9.3, FOXN2, NPM1P40, CSAG1, ZBTB8A, SEPHS1P7, SLC3A1, NFKBID, UBA52, HPRT1P1, ZNF551, PDHA1P1, RPL21P121, ZBTB8B, HYKK, MOK, RP11-59H7.1, AC110926.4, SUCLA2P2, ALG14,
EEF1A1P12, HDGFL1, ZNF669, RRN3P3, RBM24, CES3, RP5-1000K24.2, RP11-633G11.1, RP11-272L13.4, AKAP9, ZNF878, DYRK3, POLR2J3, HMGB1P14, SNRPFP4, SOCS4, RP11-1070B7.2, RP11-225N10.3, BNIP3P38, THAP12P3, PLEKHH2, RELL1, BLOC1S6, RBM15, RP5-966M1.4,
HUS1, VDAC1P12, RPL7AP65, IGHVII-30-43, LIN52, ZNF433, ZNF805, GCNT2, PPM1N, TRIM13, ARIH1, FBXW7, RP11-268G12.2, ADM, AC004980.10, RP11-235P11.1, EGFL6, MIPOL1, RP4-792G4.3, OR2L1P, WDR49, MYH13, TYRO3P, RP11-959I15.1, OR52E6
